Organism: Homo sapiens
Source: Biocyc, Enrichment Map gene sets

Genes (7):
IPMK, IP6K2, IP6K3, IP6K1, IPPK, PPIP5K2, PPIP5K1

Pathway: inositol diphosphates biosynthesis
Identifier: PWY-6369
